Organism: Xenopus laevis
Source: Gene Ontology annotations
Aspect: biological process
Evidence codes: IEA electronic annotation

Genes annotated directly (2):
- syvn1.L (synoviolin 1 L homeolog): acts upstream of or within, IEA
- syvn1.S (synoviolin 1 S homeolog): acts upstream of or within, IEA

GO term: negative regulation of endoplasmic reticulum stress-induced intrinsic apoptotic signaling pathway
Any process that stops, prevents or reduces the frequency, rate or extent of an endoplasmic reticulum stress-induced intrinsic apoptotic signaling pathway.
Identifier: GO:1902236
Synonyms: down regulation of apoptosis in response to ER stress; down regulation of apoptosis triggered by ER stress; down regulation of endoplasmic reticulum stress-induced apoptosis; down regulation of ER stress-induced apoptosis; down regulation of intrinsic apoptotic signaling pathway in response to endoplasmic reticulum stress; down regulation of intrinsic apoptotic signaling pathway induced by endoplasmic reticulum stress
Parent terms: is a regulation of endoplasmic reticulum stress-induced intrinsic apoptotic signaling pathway; is a negative regulation of response to endoplasmic reticulum stress; is a negative regulation of intrinsic apoptotic signaling pathway
Regulates: negatively regulates intrinsic apoptotic signaling pathway in response to endoplasmic reticulum stress
